# lipid droplet localization to prospore membrane leading edge

Organism: Schizosaccharomyces pombe
Source: Gene Ontology annotations
Aspect: biological process
Evidence codes: EXP inferred from experiment

Any process in which a lipid droplet is transported to, or maintained to the prospore membrane leading edge.

Genes annotated directly (3):
- mug27 (protein kinase Mug27/Slk1): involved in, EXP PMID:28011631
- mcp4 (protein Mcp4/Mug101): involved in, EXP PMID:28011631
- meu14 (sporulation specific PIL domain protein Meu14): involved in, EXP PMID:28011631

Identifier: GO:0140043
Synonyms: adiposome localization to ascospore-type prospore membrane leading edge; adiposome localization to FSM membrane leading edge; lipid body localization to ascospore-type prospore membrane leading edge; lipid body localization to FSM membrane leading edge; lipid particle localization to ascospore-type prospore membrane leading edge; lipid particle localization to FSM membrane leading edge
Parent terms: is a lipid localization; is a localization within membrane
